Organism: Homo sapiens
Source: GenCC gene-disease validity submissions

Genes (1):
- SPOP (speckle type BTB/POZ protein): strong (autosomal dominant, G2P) PMID:32109420; definitive (autosomal dominant, ClinGen) PMID:17236139 PMID:19818708; supportive (autosomal dominant, Orphanet) PMID:32109420

Disease: neurodevelopmental disorder with relative macrocephaly and with or without cardiac or endocrine anomalies
Identifier: MONDO:0032943
